# GOBP_NEGATIVE_REGULATION_OF_PROTEIN_FOLDING

Organism: Homo sapiens
Source: MSigDB 2026.2.Hs, GO biological process

negative regulation of protein folding

Members (6):
METTL21A, HDAC4, PDCD5, PDCL3, SNRNP70, BAG5

Exact source: GO:1903333
